(-)-Quinpirole hydrochloride
Homo sapiens, DSigDB

Evidence: PubChem bioassay activity

Targets (3):
- AHR (aryl hydrocarbon receptor): Potency 9.4392 uM; AhR Potency (uM) 16.7855 uM
- DRD2 (dopamine receptor D2)
- DRD3 (dopamine receptor D3)
